# Transcription: chromatin modification: methyltransferase

Organism: Caenorhabditis elegans
Source: WormCat

Genes (20):
ash-2 D1053.2 lin-59 lin-61 mes-2 mes-3 mes-4 mes-6 met-1 met-2 set-10 set-11 set-16 set-2 set-21 set-25 set-32 set-33 set-4 set-5
